HIPK2 (homeodomain interacting protein kinase 2)
Homo sapiens, KEA3, The Kinase Library library

Content: substrates predicted from peptide-array kinase motifs

Predicted substrates (633):
ABL1, ABLIM3, ADD1, ADRB1, AFF4, AGBL5, AGGF1, AHDC1, AKT1S1, AMPH, ANAPC2, ANK1, ANKRD11, ANKRD13D, ANKRD17, ANKRD34A, APBA1, APC, ARGLU1, ARHGAP27, ARHGAP35, ARHGAP4, ARHGAP45, ARHGAP9, ARHGEF1,
ARHGEF11, ARHGEF18, ARHGEF37, ARHGEF40, ARID1A, ARID1B, ARL6IP6, ASCL2, ASH1L, ATG2B, ATN1, ATP2B1, ATXN2, ATXN7L2, AUTS2, AXIN1, BAG3, BAHD1, BAIAP2L2, BAIAP3, BAZ1A, BBC3, BCL11A, BCL2L11, BCL2L12,
BCL3, BCL7C, BCLAF1, BDP1, BET1L, BHLHE40, BICRA, BIRC6, BLNK, BOP1, BRF2, BRPF3, BTBD10, BTBD7, C2CD3, CACNB3, CADPS, CAMSAP3, CAPN3, CARHSP1, CARMIL2, CASKIN1, CASS4, CBARP, CBL,
CBX6, CC2D1A, CCDC187, CCDC61, CCDC74A, CCDC74B, CCDC86, CCDC9, CCDC97, CCNF, CCNO, CCSAP, CDC42EP1, CDC7, CDCA5, CDHR5, CDK13, CDKL5, CENPA, CENPI, CEP131, CEP164, CEP170B, CEP192, CEP350,
CEP89, CETN2, CHAF1B, CHAMP1, CHD4, CHD7, CHERP, CIC, CIRSR, CLINT1, CNOT12, CNTLN, COIL, COL14A1, COL17A1, COL1A1, COL4A2, COPB2, CPAP, CPEB4, CRACD, CRACDL, CREB3L2, CREBZF, CROCC,
CRYBG3, CSTPP1, CTAG2, CUL9, CWC22, CXCL16, CYS1, DCHS1, DCLK1, DCLK2, DCP1B, DEAF1, DERPC, DGKQ, DGKZ, DIDO1, DISP2, DLG5, DNAAF2, DNAJC30, DNM1, DNM3, DNMBP, DOT1L, DRD4,
DROSHA, DTX1, DTX3L, DUSP28, EFHC2, EIF2AK4, EIF4ENIF1, ELF1, EMD, EMSY, ENDOV, ENOX1, ENOX2, EOMES, EP300, EPS8, EPS8L3, ERMP1, ESPNL, ESYT3, EXD2, EXO1, EZHIP, FAAP100, FAM110A,
FAM110D, FAM117B, FAM178B, FAM53C, FANCM, FAT2, FBRS, FBRSL1, FBXO46, FCHO2, FGD2, FHDC1, FHOD1, FILIP1L, FMNL1, FOXL2, FRY, GAS2L1, GATAD2A, GFI1, GIGYF1, GIGYF2, GLI2, GMIP, GON7,
GPHN, GPRIN1, GPSM3, GRAMD1B, GSS, GTF2I, GYS1, HABP4, HASPIN, HCN2, HELZ, HERC1, HERC2, HEXIM2, HEYL, HIC1, HIRIP3, HIVEP2, HJURP, HNRNPU, HNRNPUL1, HNRNPUL2, HOXD9, HPS3, HR,
HSF1, ICE1, ICE2, IFNAR2, INO80B, INO80C, INO80E, INPP5E, IRAK1, IRF2BP1, IRF2BP2, IRF2BPL, ISL2, ITGB4, ITPKA, ITPKB, KALRN, KANK2, KANK3, KANSL3, KATNA1, KBTBD11, KCTD2, KDF1, KDM2B,
KDM5A, KDM6B, KHNYN, KIAA1217, KIF19, KIF1A, KIF1B, KIF1C, KIF26A, KIR3DL1, KLF3, KLRG2, KMT2B, KMT2C, KPNA1, KSR1, LARP1, LATS1, LBR, LCA5, LCP2, LHX2, LRBA, LRFN4, LRRC1,
LSM11, LYL1, LYSMD2, MAP1A, MAP1S, MAP2, MAP2K1, MAP3K1, MAP3K12, MAP3K2, MAP3K21, MAP3K3, MAP7, MAP7D1, MAST2, MAST3, MAST4, MBD6, MCRS1, MED12, MED12L, MED13, MED9, MEF2D, METTL14,
MICAL3, MICALL1, MICALL2, MIDN, MIER1, MISP, MISP3, MKI67, MLLT6, MLXIPL, MMACHC, MNX1, MON1A, MON1B, MORC2, MPLKIP, MRTFB, MSX1, MSX2, MTCL1, MTCL2, MTSS2, MTX1, MYCBP2, MYLK2,
MYO15B, MYO16, MYO18B, MYOZ2, MYPN, MYRF, NAA80, NAPRT, NBEA, NCF1, NCF2, NCKAP5L, NCOR1, NCOR2, NECAB2, NEFM, NFATC1, NFATC3, NFATC4, NFIX, NHSL1, NHSL3, NIBAN2, NKX2-4, NKX2-5,
NLGN2, NOCT, NOS3, NOTCH3, NOTO, NR1D1, NR1H3, NR4A1, NSD1, OBSCN, OCIAD1, OIP5, OTUD5, PAGR1, PAK4, PALLD, PAN3, PARD3, PARVB, PBRM1, PCLO, PCNX3, PCYT1A, PDCD6IP, PDE3B,
PDLIM2, PEG10, PER1, PHACTR4, PHLDA2, PHLDB1, PHLPP1, PHRF1, PIK3AP1, PIK3R2, PKN3, PKP4, PLAGL2, PLEKHA4, PLEKHA5, PLEKHG2, PLEKHG5, PLEKHH2, PLEKHO2, PLK4, PML, POLL, POM121, PPFIBP2, PPM1J,
PPP1R10, PPP1R13L, PPP1R18, PPP1R1A, PPP1R1B, PPP1R1C, PPP1R35, PPP1R37, PPP2R3A, PPRC1, PRKAG2, PROB1, PRP4K, PRR14, PRR36, PRRC2A, PRRT3, PTDSS2, PTPN23, PWWP3A, RAB44, RABGAP1L, RAD9A, RAP1GAP2, RARA,
RASAL3, RASGRP2, RASIP1, RASL11A, RBM12, RBM17, RBM20, RBM8A, REM2, RENBP, RERE, RETREG1, REV3L, REXO1, RGL3, RIF1, RILPL2, RIMBP2, RIMS2, RIN2, RIPOR1, RLF, RNPC3, RNPS1, ROBO1,
RPAP1, RPS6KA4, RPUSD1, RSPH3, RSRC2, SAAL1, SAC3D1, SACK1B, SACK1H, SAMD1, SCAF1, SCAF11, SCAP, SCARF2, SCRIB, SCX, SELENON, SEMA3F, SEMA4C, SEMA6B, SET, SETD1A, SETD2, SGIP1, SH2B2,
SH3BP1, SHANK1, SHANK2, SHANK3, SHB, SHKBP1, SHROOM2, SHROOM3, SIK1, SIPA1, SIPA1L3, SIRT6, SLAIN2, SLBP, SLC30A6, SLC38A12, SLCO4A1, SLX4, SMARCC1, SMARCC2, SMC4, SNAI1, SNPH, SNTA1, SNW1,
SNX11, SOBP, SOS1, SOX10, SOX18, SOX5, SPEG, SPEN, SPINDOC, SPOP, SPTBN1, SRCAP, SRRM1, SRRM2, SRSF2, STAC2, STIL, STK32C, STRIP1, STRIP2, SUDS3, SUPT5H, SYN1, SYNE1, SYNJ1,
SYNM, SYNPO, SYNPO2, SYNPO2L, SYT17, TAF3, TAF4, TANC1, TANC2, TBC1D10B, TBC1D17, TBKBP1, TBX18, TBX21, TENM4, TEP1, TFPT, TGFB1I1, TGIF1, THAP7, THRAP3, TIGD5, TJP3, TLCD2, TLE2,
TLK1, TMEM131, TMEM160, TMEM201, TMEM209, TMIGD2, TMPRSS13, TNIP1, TNRC18, TNRC6A, TNRC6B, TNS2, TOMM70, TPR, TPRN, TRA2A, TRA2B, TRIM2, TRIM3, TRIOBP, TRIP6, TROAP, TRPC6, TSC22D4, TTC9,
TTN, TUFT1, TXNRD3, UBA6, UBAC1, UBAP2L, UBR4, UBR5, UHRF1, ULK1, UNC45A, USB1, USP24, USP30, USP36, VGF, VIRMA, VRK3, WAC, WASF1, WASF2, WDR4, WDR7, WEE1, WHRN,
WIPF1, WIZ, XIRP2, YJU2B, YRDC, YTHDC1, ZBTB4, ZC3H12A, ZC3H13, ZC3H18, ZC3H3, ZDHHC18, ZFHX3, ZFP36, ZFP91, ZFPL1, ZFPM1, ZMYM2, ZMYM3, ZNF142, ZNF219, ZNF276, ZNF318, ZNF408, ZNF444,
ZNF469, ZNF513, ZNF574, ZNF687, ZNF777, ZRSR2, ZSCAN29, ZZZ3
